Carbidopa
Homo sapiens, Harmonizome dataset DrugBank Drug Targets

The hydrate of 3-(3,4-dihydroxyphenyl)propanoic acid in which the hydrogens alpha- to the carboxyl group are substituted by hydrazinyl and methyl groups (S-configuration). Carbidopa is a dopa decarboxylase inhibitor, so prevents conversion of levodopa to dopamine. It has no antiparkinson activity by itself, but is used in the management of Parkinson's disease to reduce peripheral adverse effects of levodopa. (Chemical Entities of Biological Interest Ontology, CHEBI_3395)

Link: http://www.drugbank.ca/drugs/DB00190
Set type: drug
Association: protein-drug associations by manual literature curation
Measurement: association by literature curation

Genes (1):
DDC
